# scarb1

Organism: Homo sapiens
Source: Harmonizome dataset GeneRIF Biological Term Annotations
Set type: biological term
Association: gene-biological term associations from literature-supported statements describing functions of genes
Measurement: association by literature curation

scavenger receptor class B, member 1. The protein encoded by this gene is a plasma membrane receptor for high density lipoprotein cholesterol (HDL). The encoded protein mediates cholesterol transfer to and from HDL. In addition, this protein is a receptor for hepatitis C virus glycoprotein E2. Two transcript variants encoding different isoforms have been found for this gene.[provided by RefSeq, Mar 2011] (NCBI Entrez Gene Database, 949)

Genes (4):
APOE PPARA LDLR SCARB1
